Conus pictus: curated Gene Ontology annotations
Source: UniProt-GOA
Evidence codes: EXP inferred from experiment

extracellular region (cellular component, GO:0005576)
- P0DM99 (Conotoxin pc1A): located in, EXP PMID:22776330
- P0DMA2 (Conotoxin pc6b): located in, EXP PMID:22776330
- P0DMA0 (Conotoxin pc1b): located in, EXP PMID:22776330
- P0DMA1 (Conotoxin pc3a): located in, EXP PMID:22776330
- P86942 (Conotoxin pc16a): located in, EXP PMID:22079220; located in, EXP PMID:22776330
- P0DMA3 (Conotoxin pc6d): located in, EXP PMID:22776330
- P0DM98 (Conopeptide-pc): located in, EXP PMID:22776330
- P0DMA4 (Conotoxin pc16c): located in, EXP PMID:22776330
